Woolly hair nevus
Homo sapiens, Orphanet rare diseases and associated genes

Woolly hair nevus (WHN) is a rare non-familial hair anomaly characterized by kinky, tightly coiled, and hypopigmented fine hair with an average diameter of 0.5 cm, noted, since birth or during the first two years of life, in a localized circumscribed distribution on the scalp. Occassionally, WHN grows in areas observed to be alopecic in the neonatal period. WHN can be associated with features like ocular defects (persistent pupillary membrane, retinal defects), precocious puberty, and epidermal nevi.

Identifier: ORPHA:79414
Parent terms: is a Isolated hair shaft abnormality

Associated genes (1):
- HRAS (HRas proto-oncogene, GTPase): disease-causing somatic mutation(s), PMID:24129065
